Organism: Canis lupus familiaris
Source: Gene Ontology annotations
Aspect: molecular function
Evidence codes: IEA electronic annotation

Genes annotated directly (3):
- BLM (BLM RecQ like helicase): enables, IEA
- RECQL4 (RecQ like helicase 4): enables, IEA
- WRN (WRN RecQ like helicase): enables, IEA

GO term: telomeric D-loop binding
Binding to a telomeric D-loop. A telomeric D-loop is a three-stranded DNA displacement loop that forms at the site where the telomeric 3' single-stranded DNA overhang (formed of the repeat sequence TTAGGG in mammals) is tucked back inside the double-stranded component of telomeric DNA molecule, thus forming a t-loop or telomeric-loop and protecting the chromosome terminus.
Identifier: GO:0061821
Synonyms: telomeric Displacement-loop binding
Parent terms: is a D-loop DNA binding
